Okazaki fragment processing involved in mitotic DNA replication
Schizosaccharomyces pombe, Gene Ontology annotations

Any DNA replication, Okazaki fragment processing that is involved in mitotic cell cycle DNA replication.

Identifier: GO:1903461
Synonyms: DNA replication, Okazaki fragment processing involved in DNA replication involved in S phase involved in mitotic cell cycle; DNA replication, Okazaki fragment processing involved in DNA replication involved in S-phase involved in mitotic cell cycle; DNA replication, Okazaki fragment processing involved in mitotic nuclear cell cycle DNA replication
Parent terms: is a DNA replication, Okazaki fragment processing; is a mitotic cell cycle process; part of mitotic DNA replication
Aspect: biological process
Evidence codes: IBA biological aspect of ancestor; IGI genetic interaction; IMP mutant phenotype; IPI physical interaction; ISO sequence orthology

Genes annotated directly (7):
- mcl1 (DNA polymerase alpha accessory factor Mcl1): involved in, IGI with rad2 PMID:15915339; IGI with dna2 PMID:15915339
- dna2 (DNA replication endonuclease-helicase Dna2): involved in, IMP PMID:10880469
- cdc17 (ATP-dependent DNA replication ligase Cdc17): involved in, IMP PMID:597860; IBA
- fml1 (ATP-dependent 3' to 5' DNA helicase): involved in, ISO
- cdc24 (DNA replication protein Cdc24): involved in, IPI with dna2 PMID:15576681
- fml2 (ATP-dependent 3'-5'-directionality DNA helicase fml2): involved in, ISO
- mgs1 (DNA replication ATPase): involved in, ISO
